Organism: Mus musculus
Source: Gene Ontology annotations
Aspect: molecular function
Evidence codes: EXP inferred from experiment; IBA biological aspect of ancestor; IDA direct assay; IEA electronic annotation; ISO sequence orthology; ISS sequence or structural similarity

Genes annotated directly (3):
- Chst3: enables, EXP PMID:11696535; IEA; ISO
- Chst5: enables, IDA PMID:12218059; EXP PMID:30867513; IEA; IBA; 1 more
- Chst1: enables, EXP PMID:24152993; IEA; ISS; IBA; 1 more

GO term: keratan sulfotransferase activity
Catalysis of the reaction: 3'-phosphoadenosine 5'-phosphosulfate + keratan = adenosine 3',5'-bisphosphate + keratan 6'-sulfate.
Identifier: GO:0045130
Synonyms: keratan sulfate Gal-6-sulfotransferase activity; keratan sulphotransferase activity
Parent terms: is a proteoglycan sulfotransferase activity
